Organism: Homo sapiens
Source: CellMarker 2.0
Tissue: Pancreas
Condition: Pancreatic Ductal Adenocarcinoma

Marker genes (9):
- ACTA2 (actin alpha 2, smooth muscle): experiment (PMID 33046515)
- COL11A1 (collagen type XI alpha 1 chain): experiment (PMID 24194920)
- COL1A1 (collagen type I alpha 1 chain): experiment (PMID 31273297, 35165277)
- DCN (decorin): experiment (PMID 31273297, 35165277)
- FAP (fibroblast activation protein alpha): experiment (PMID 33046515)
- FN1 (fibronectin 1): experiment (PMID 35165277)
- LUM (lumican): experiment (PMID 31273297, 35165277)
- PDPN (podoplanin): experiment (PMID 33046515)
- THY1 (Thy-1 cell surface antigen): experiment (PMID 35165277)

Cell type: Fibroblast, Pancreas, Pancreatic Ductal Adenocarcinoma
Cell Ontology: CL:0000057
Papers: Overexpression of COL11A1 by cancer-associated fibroblasts: clinical relevance of a stromal marker in pancreatic cancer. PloS one 2013 (PMID 24194920) | Single-cell RNA-seq highlights intra-tumoral heterogeneity and malignant progression in pancreatic ductal adenocarcinoma. Cell research 2019 (PMID 31273297) | Three Distinct Stroma Types in Human Pancreatic Cancer Identified by Image Analysis of Fibroblast Subpopulations and Collagen. Clinical cancer research : an official journal of the American Association for 2020 (PMID 33046515) | Integrated single-cell multiomics analysis reveals novel candidate markers for prognosis in human pancreatic ductal adenocarcinoma. Cell discovery 2022 (PMID 35165277)
